ZNF24 (zinc finger protein 24) (part 1 of 2)
Homo sapiens, TFLink, small- and large-scale evidence

Targets (5959):
A1BG A2ML1 AAAS AACS AAGAB AAMDC AAR2 AARD AARS1 AARS2 AARSD1 AATF ABCA12 ABCA2 ABCA3 ABCA5 ABCA7 ABCB10 ABCB7 ABCB9 ABCC12 ABCC4 ABCD1 ABCD3 ABCF1
ABCF2 ABCF3 ABCG8 ABHD10 ABHD11 ABHD12 ABHD13 ABHD14A-ACY1 ABHD14B ABHD15 ABHD16A ABHD2 ABHD5 ABI1 ABI2 ABITRAM ABT1 ABTB2 ACAA1 ACACA ACAD9 ACADM ACAP3 ACAT2 ACBD3
ACBD5 ACBD6 ACCS ACHE ACKR2 ACLY ACOT13 ACOT8 ACOX1 ACP2 ACSF3 ACSL3 ACSL4 ACSL6 ACSM1 ACSM3 ACSM4 ACSS2 ACTA2 ACTB ACTL6B ACTL8 ACTMAP ACTN1 ACTN3
ACTN4 ACTR1A ACTR3 ACTR3C ACTR5 ACTR8 ACVR1 ACVR2A ACVR2B ACVRL1 ACY1 ACYP2 ADAM15 ADAM17 ADAM19 ADAM28 ADAMTS10 ADAMTS13 ADAMTS14 ADAMTS3 ADAMTS4 ADAMTS6 ADAMTS9 ADAMTSL5 ADAP2
ADAR ADARB1 ADAT2 ADAT3 ADCK1 ADCK2 ADCY7 ADCY9 ADCYAP1 ADD2 ADGRA2 ADGRB3 ADGRD1 ADGRE2 ADGRE5 ADGRF4 ADGRG1 ADGRG3 ADGRG5 ADGRL1 ADGRV1 ADH5 ADHFE1 ADI1 ADK
ADM ADNP ADORA1 ADORA3 ADPGK ADPRHL1 ADPRS ADRA1A ADRM1 ADSS1 AFAP1 AFDN AFF1 AFF4 AFG1L AFG2A AFG2B AFMID AFP AGBL5 AGFG1 AGK AGO2 AGO3 AGO4
AGPAT3 AGPAT4 AGPAT5 AGPS AGRN AHCY AHCYL1 AHDC1 AHI1 AHSA2P AHSP AIFM1 AIG1 AIM2 AIMP1 AJUBA AK4 AK6 AKAP1 AKAP11 AKAP12 AKAP13 AKAP19 AKAP3 AKAP9
AKR1A1 AKR1D1 AKR7A2 AKT2 AKT3 ALAD ALDH18A1 ALDH1A2 ALDH3B1 ALDH5A1 ALDH9A1 ALDOA ALDOC ALG1 ALG13 ALG14 ALG5 ALG8 ALKBH1 ALKBH2 ALKBH3 ALKBH4 ALKBH7 ALMS1 ALOX5
ALOXE3 ALPK1 ALX4 AMD1 AMMECR1L AMN AMN1 AMPD3 ANAPC1 ANAPC16 ANAPC2 ANAPC7 ANG ANGEL2 ANGPTL4 ANGPTL6 ANK2 ANK3 ANKDD1B ANKEF1 ANKFN1 ANKHD1 ANKHD1-EIF4EBP3 ANKLE2 ANKMY1
ANKMY2 ANKRA2 ANKRD10 ANKRD12 ANKRD13A ANKRD13C ANKRD13D ANKRD16 ANKRD17 ANKRD24 ANKRD28 ANKRD36 ANKRD37 ANKRD40 ANKRD40CL ANKRD49 ANKRD50 ANKRD52 ANKRD54 ANKRD6 ANKS1A ANLN ANO6 ANO8 ANP32B
ANP32E ANPEP ANTKMT ANTXR2 ANXA11 ANXA2 ANXA2R AOC1 AOC2 AOPEP AP1B1 AP1G1 AP1G2 AP1M1 AP1M2 AP1S2 AP2A2 AP2B1 AP3B1 AP3B2 AP3M2 AP3S1 AP3S2 AP4B1 AP4E1
AP4M1 AP5M1 AP5S1 AP5Z1 APAF1 APBA3 APBB1 APC APC2 APH1A API5 APOBR APOD APOE APOLD1 APOM APP APPL1 APRT APTX AQP10 AQP7 AQP8 ARAP1 ARAP2
ARAP3 ARF1 ARF5 ARFGAP1 ARFGAP3 ARFGEF1 ARFGEF2 ARFIP2 ARFRP1 ARG2 ARHGAP1 ARHGAP11A ARHGAP11B ARHGAP12 ARHGAP21 ARHGAP22 ARHGAP24 ARHGAP28 ARHGAP30 ARHGAP33 ARHGAP4 ARHGAP40 ARHGAP42 ARHGAP45 ARHGAP5
ARHGAP6 ARHGDIA ARHGDIB ARHGEF1 ARHGEF10L ARHGEF11 ARHGEF12 ARHGEF17 ARHGEF19 ARHGEF26 ARHGEF3 ARHGEF33 ARHGEF37 ARID1A ARID1B ARID2 ARID3A ARID3B ARID4B ARID5B ARIH1 ARK2N ARL14EP ARL4A ARL5A
ARL5C ARL6IP1 ARL6IP5 ARL6IP6 ARL8B ARMC6 ARMC7 ARMC8 ARMC9 ARMH1 ARMH3 ARNT ARPC2 ARPC3 ARPC4-TTLL3 ARPC5L ARPP19 ARRB1 ARRB2 ARRDC2 ARRDC3 ARSK ART5 ARVCF ASAP1
ASAP2 ASAP3 ASB1 ASB13 ASB2 ASB3 ASB6 ASCC1 ASF1A ASF1B ASGR2 ASH1L ASL ASMTL ASNS ASPHD2 ASPSCR1 ASXL1 ATAD2 ATAD2B ATAD3A ATAD3B ATAD5 ATF1 ATF2
ATF3 ATF5 ATF6 ATF7 ATF7-NPFF ATF7IP ATF7IP2 ATG10 ATG101 ATG12 ATG13 ATG14 ATG16L1 ATG16L2 ATG2A ATG4D ATG5 ATG9B ATIC ATL2 ATL3 ATMIN ATN1 ATOH8 ATOSA
ATOX1 ATP11A ATP13A1 ATP13A2 ATP13A3 ATP13A4 ATP23 ATP2A2 ATP2A3 ATP2B1 ATP2B4 ATP2C1 ATP5IF1 ATP5MC1 ATP5MC2 ATP5MC3 ATP5MJ ATP6V0A2 ATP6V0D1 ATP6V0E2 ATP6V1A ATP6V1B2 ATP6V1C1 ATP6V1D ATP6V1F
ATP6V1G1 ATP6V1G2-DDX39B ATP6V1H ATP8A1 ATP8A2 ATP8B3 ATP8B4 ATPAF1 ATR ATRN ATXN1 ATXN2 ATXN2L ATXN7 ATXN7L1 AUNIP AUP1 AURKA AURKAIP1 AURKC AVL9 AXDND1 AXIN2 AXL AZIN2
AZU1 B2M B3GALT4 B3GALT6 B3GLCT B3GNT3 B4GALNT1 B4GALT3 B4GALT4 B4GALT5 B4GALT7 B4GAT1 BACE2 BACH1 BACH2 BAD BAG2 BAG3 BAG5 BAG6 BAHCC1 BAHD1 BAIAP2 BAIAP2L1 BAIAP3
BAMBI BANF1 BANK1 BANP BAP18 BARHL1 BATF2 BAX BAZ1B BAZ2A BBLN BBOF1 BBS1 BCAP29 BCAR1 BCAR3 BCAS2 BCAS4 BCAT2 BCKDHA BCKDK BCL11B BCL2L1 BCL2L11 BCL2L12
BCL2L13 BCL2L2 BCL6B BCL7A BCL7B BCL7C BCL9 BCL9L BCOR BCR BEGAIN BEND3 BEND6 BEST1 BEX3 BHLHE40 BICD1 BICRA BICRAL BIN1 BKGD BLCAP BLMH BLOC1S1 BLOC1S2
BLOC1S6 BLTP2 BLTP3A BLTP3B BMF BMI1 BMP7 BMS1 BNIP3L BOD1L1 BOLA3 BORCS7-ASMT BORCS8 BPGM BPHL BPIFB1 BPIFB2 BPIFB6 BPTF BRAP BRD3OS BRD4 BRD7 BRD8 BRD9
BRF1 BRF2 BRMS1L BROX BRPF1 BRWD1 BSG BSND BTAF1 BTBD1 BTBD10 BTBD19 BTBD2 BTBD7 BTBD8 BTG1 BTG2 BTK BTN2A1 BTN3A1 BTRC BUD13 BZW2 C11orf21 C11orf24
C11orf68 C11orf71 C11orf96 C11orf98 C12orf43 C12orf76 C15orf40 C15orf61 C17orf58 C17orf75 C18orf21 C18orf32 C19orf25 C19orf38 C19orf47 C19orf81 C1GALT1 C1orf159 C1orf162 C1orf174 C1orf226 C1orf232 C1orf35 C1orf52 C1orf74
C1R C20orf141 C20orf144 C20orf202 C21orf58 C2CD2 C2CD2L C2CD3 C2CD5 C2orf42 C2orf68 C2orf72 C3 C3AR1 C3orf18 C3orf38 C3orf86P C4orf36 C5AR2 C5orf34 C5orf63 C6orf136 C6orf141 C6orf62 C7orf25
C8G C8orf76 C8orf82 C8orf88 C9 C9orf40 C9orf72 CA1 CA11 CA13 CA5A CA8 CAB39 CAB39L CABIN1 CABLES2 CABP1 CACNA1A CACNA1D CACNA1F CACNB3 CACNG2 CACNG5 CACTIN CACUL1
CACYBP CADM4 CAGE1 CALCOCO1 CALHM5 CALM1 CALM2 CALM3 CALU CAMK2D CAMK2N1 CAMKK2 CAMKMT CAMSAP2 CAMSAP3 CAND2 CANT1 CANX CAP1 CAPN12 CAPN15 CAPN2 CAPN5 CAPNS1 CAPRIN1
CAPRIN2 CAPS2 CAPZA1 CAPZA2 CAPZB CARD10 CARD19 CARF CARHSP1 CARINH CARM1 CARMIL1 CARNMT1 CASC3 CASKIN2 CASP2 CASP8 CASS4 CAST CASTOR1 CASZ1 CATSPER1 CATSPERD CAVIN2 CBFA2T3
CBFB CBLL1 CBLN1 CBX3 CBX4 CBX5 CBX6 CBX8 CC2D2A CCAR2 CCBE1 CCDC106 CCDC107 CCDC12 CCDC126 CCDC134 CCDC137 CCDC148 CCDC152 CCDC157 CCDC159 CCDC169 CCDC171 CCDC174 CCDC187
CCDC191 CCDC192 CCDC194 CCDC197 CCDC22 CCDC25 CCDC28A CCDC28A-AS1 CCDC28B CCDC3 CCDC32 CCDC42 CCDC43 CCDC47 CCDC50 CCDC57 CCDC59 CCDC6 CCDC7 CCDC71 CCDC71L CCDC78 CCDC83 CCDC85C CCDC88A
CCDC88B CCDC88C CCDC90B CCDC91 CCDC97 CCL22 CCL24 CCN1 CCNA2 CCNC CCND1 CCND2 CCND3 CCNE1 CCNF CCNG2 CCNI CCNJL CCNT1 CCNT2 CCNY CCR1 CCRL2 CCS CCSER2
CCT2 CCT4 CCT6B CCT8 CCZ1B CD164 CD209 CD22 CD226 CD274 CD276 CD2AP CD2BP2 CD33 CD44 CD47 CD55 CD58 CD59 CD69 CD80 CD99L2 CDA CDAN1 CDC123
CDC14B CDC20 CDC23 CDC25B CDC27 CDC37 CDC37L1 CDC42 CDC42BPA CDC42BPG CDC42EP1 CDC42EP2 CDC42EP4 CDC42SE1 CDC42SE2 CDC45 CDC50A CDC6 CDC7 CDC73 CDCA2 CDCA3 CDCA4 CDCA7 CDH22
CDH23 CDHR3 CDIP1 CDIPT CDK1 CDK12 CDK13 CDK17 CDK2AP2 CDK4 CDK5 CDK5RAP1 CDK5RAP2 CDK7 CDK9 CDKAL1 CDKL1 CDKL3 CDKL4 CDKN1C CDKN2AIP CDKN2C CDKN2D CDON CDPF1
CDR2L CDS2 CDT1 CDYL CEACAM16 CEACAM19 CEACAM5 CEACAM7 CEBPA CEBPB CEBPE CEBPZ CEBPZOS CECR2 CELF1 CELF3 CELF5 CELF6 CELSR3 CEMP1 CENPE CENPF CENPK CENPL CENPM
CENPP CENPQ CENPS CENPU CENPV CENPW CEP120 CEP131 CEP135 CEP162 CEP170 CEP19 CEP192 CEP290 CEP350 CEP43 CEP44 CEP63 CEP83 CEP85 CEP95 CEP97 CERS2 CES4A CFAP107
CFAP20 CFAP210 CFAP298 CFAP298-TCP10L CFAP36 CFAP410 CFAP418 CFAP45 CFAP46 CFAP52 CFAP54 CFAP69 CFAP73 CFAP92 CFAP97 CFAP97D2 CFDP1 CFL1 CGB1 CGB2 CGGBP1 CGNL1 CHAF1A CHCHD1 CHCHD10
CHCHD2 CHCHD4 CHCT1 CHD1 CHD1L CHD2 CHD4 CHD8 CHD9 CHEK2 CHFR CHIT1 CHKB-CPT1B CHLSN CHML CHMP1B CHMP2B CHMP3 CHMP4A CHMP4C CHMP6 CHMP7 CHP1 CHPT1 CHRD
CHRNA4 CHST12 CHST2 CHSY1 CIB2 CIB4 CIC CILK1 CIMIP5 CIMIP7 CIPC CIRBP CISD1 CISD2 CISD3 CISH CITED1 CITED2 CITED4 CIZ1 CKLF CKLF-CMTM1 CKS1B CLASP1 CLASP2
CLCF1 CLCN2 CLCN6 CLCN7 CLDN2 CLDN23 CLDN6 CLEC16A CLEC2D CLIC1 CLIC4 CLIP1 CLIP2 CLK3 CLK4 CLMN CLN3 CLN6 CLN8 CLNS1A CLP1 CLPB CLPTM1 CLPX CLTB
CLTC CLTCL1 CLU CLUL1 CLVS1 CLYBL CMBL CMC1 CMKLR1 CMPK1 CMPK2 CMSS1 CMTR1 CMTR2 CNBD2 CNEP1R1 CNGA1 CNIH1 CNIH3 CNIH4 CNKSR1 CNNM4 CNOT10 CNOT12 CNOT2
CNOT6 CNOT6L CNPPD1 CNR1 CNR2 CNTNAP2 CNTRL COA1 COA5 COA6 COA7 COA8 COASY COBL COG2 COG3 COIL COL15A1 COL16A1 COL23A1 COL25A1 COL6A1 COL6A3 COL6A5 COMMD1
COMMD10 COMMD2 COMMD4 COMMD7 COMMD9 COMP COMT COP1 COPB2 COPG1 COPS2 COPS3 COPS5 COPS6 COPS7A COPS7B COPZ1 COQ10A COQ10B COQ3 COQ4 COQ7 CORO1A CORO1B CORO1C
CORO2A COTL1 COX14 COX16 COX18 COX20 COX5B COX6A1 COX7B COXFA4 CP CPAP CPD CPE CPEB3 CPEB4 CPED1 CPLANE2 CPN2 CPNE2 CPNE3 CPNE7 CPQ CPSF1 CPSF2
CPSF4 CPSF7 CPT1A CPT1C CPZ CRABP2 CRADD CRAT CRB2 CRBN CREB3 CREB3L4 CREB5 CREBL2 CREBRF CRELD1 CRHR1 CRIPT CRISPLD2 CRKL CRLF3 CROT CRTC1 CRY1 CRYBG1
CRYBG2 CRYZ CS CSF2RA CSF2RB CSF3R CSK CSMD2 CSNK1A1 CSNK1D CSNK1E CSNK1G3 CSPP1 CSRNP1 CSRP1 CSRP2 CSTF1 CSTF2 CSTF2T CTBP1 CTBP2 CTBS CTCFL CTDNEP1 CTDP1
CTDSP1 CTDSPL CTDSPL2 CTF1 CTHRC1 CTNNA1 CTNNB1 CTNND1 CTNS CTPS1 CTR9 CTSA CTSB CTSC CTTN CTTNBP2 CTTNBP2NL CUEDC1 CUEDC2 CUL1 CUL2 CUL4A CUL5 CUL7 CUX1
CWC25 CWC27 CWF19L1 CXCL2 CXCR4 CXXC1 CXXC5 CYB561 CYB561A3 CYB561D1 CYB5D1 CYB5D2 CYB5R4 CYBRD1 CYC1 CYFIP2 CYP19A1 CYP20A1 CYP2E1 CYP2S1 CYP4B1 CYP4F12 CYP4V2 CYP4X1 CYREN
CYTH1 CYTH3 CYTH4 CZIB DACT3 DAGLA DAGLB DAND5 DAO DAP DAPP1 DARS2 DAZAP1 DAZAP2 DBF4 DBF4B DBP DCAF13 DCAF17 DCAF4 DCAF6 DCAKD DCBLD1 DCDC2 DCLRE1B
DCP1A DCP2 DCST2 DCTN4 DCTPP1 DCUN1D2 DCUN1D3 DCUN1D4 DCUN1D5 DDI2 DDIT3 DDIT4 DDR1 DDX1 DDX17 DDX18 DDX19A DDX21 DDX31 DDX3X DDX41 DDX42 DDX46 DDX47 DDX49
DDX5 DDX50 DDX51 DDX54 DDX55 DDX59 DDX6 DECR1 DEDD DEF6 DEF8 DEFB133 DEK DENND1A DENND1B DENND2A DENND3 DENND4A DENND4B DENND4C DENND6B DENR DEPDC1B DEPDC5 DEPDC7
DERL2 DESI2 DET1 DEUP1 DEXI DFFA DFFB DGAT2 DGCR8 DGKA DGKE DGKQ DGKZ DGUOK DHDDS DHFR2 DHPS DHRS13 DHRS3 DHRS7 DHRSX DHX15 DHX16 DHX29 DHX30
DHX33 DHX40 DHX8 DIABLO DIAPH1 DICER1 DIDO1 DIO1 DIP2A DIP2B DIPK1A DIPK1B DIPK2A DIRAS1 DISC1 DIXDC1 DLD DLEU1 DLG1 DLG2 DLG4 DLK2 DLST DLX1 DLX2
DLX3 DMAC2L DMAP1 DMBX1 DMGDH DMPK DMTF1 DMTN DNA2 DNAAF1 DNAAF10 DNAAF11 DNAAF19 DNAAF4 DNAAF5 DNAAF6 DNAH2 DNAI2 DNAI4 DNAI7 DNAJA2 DNAJA3 DNAJA4 DNAJB1 DNAJB12
DNAJB13 DNAJB14 DNAJB4 DNAJC11 DNAJC12 DNAJC14 DNAJC19 DNAJC2 DNAJC25 DNAJC25-GNG10 DNAJC27 DNAJC28 DNAJC3 DNAJC30 DNAJC6 DNAJC8 DNASE1 DNASE1L1 DNASE2B DNHD1 DNLZ DNM1 DNM1L DNM2 DNM3
DNMT1 DNMT3A DNMT3B DNPEP DNPH1 DNTTIP2 DOC2A DOCK2 DOCK5 DOCK7 DOCK8 DOCK8-AS1 DOHH DOK4 DONSON DOT1L DPF1 DPF2 DPH2 DPH5 DPH6 DPH7 DPM3 DPP3 DPP8
DPP9 DPY19L3 DPY19L4 DR1 DRAM1 DRAP1 DRC4 DRC7 DRC9 DRD1 DRG2 DSCC1 DSCR4 DSCR8 DSE DST DSTYK DTD1 DTL DTWD1 DTWD2 DTX1 DTYMK DUS1L DUS3L
DUS4L DUSP1 DUSP12 DUSP13B DUSP16 DUSP18 DUSP19 DUSP5 DUSP6 DUSP7 DVL2 DVL3 DXO DYM DYNC1H1 DYNC2I2 DYNLL1 DYNLRB2 DYNLT2 DYNLT2B DYNLT3 DYNLT4 DYRK1A DYRK1B DZIP1L
E2F1 E2F2 E2F3 E2F5 E2F6 EAF2 EARS2 EBAG9 EBI3 EBNA1BP2 ECE1 ECHDC1 ECHDC2 ECI2 ECM1 EDARADD EDC3 EDEM1 EEA1 EED EEF1AKMT1 EEF1AKMT2 EEF1AKMT4-ECE2 EEF1D EEF2
EEF2K EEIG2 EFCAB12 EFCAB5 EFCAB7 EFHB EFHC1 EFHD2 EFNB1 EGLN2 EGLN3 EGR1 EGR3 EGR4 EHBP1 EHBP1L1 EHD1 EHD2 EHF EHHADH EI24 EIF1AD EIF2A EIF2AK1 EIF2AK2
EIF2AK3 EIF2AK4 EIF2B1 EIF2B2 EIF2B3 EIF2B5 EIF2D EIF2S1 EIF3B EIF3E EIF3F EIF3G EIF3H EIF3J EIF4A1 EIF4A2 EIF4E EIF4ENIF1 EIF4G1 EIF4G2 EIF4G3 EIF4H EIF5B EIF6 EIPR1
ELAC1 ELAVL1 ELAVL2 ELAVL3 ELF1 ELK3 ELK4 ELL ELMO1 ELN ELOA ELOB ELOF1 ELOVL1 ELOVL5 ELOVL6 ELP1 ELP2 ELP3 ELP5 EMC1 EMC10 EMC3 EMC4 EMC7
EME1 EMID1 EML2 EML4 EMP3 EMSY ENAH ENAM ENC1 ENKD1 ENKUR ENOPH1 ENOSF1 ENOX2 ENPP2 ENPP3 ENSA ENTPD4 ENTPD5 ENTPD6 ENTPD7 ENTREP2 EOGT EOLA1 EP400
EP400P1 EPB41 EPB41L2 EPB41L4B EPB41L5 EPC1 EPC2 EPG5 EPHA2 EPHA4 EPHB3 EPHB4 EPHB6 EPHX2 EPM2A EPN1 EPN2 EPOP EPOR EPRS1 EPS15 EPS8 EPS8L2 ERAP1 ERBB3
ERBIN ERC1 ERC2 ERCC1 ERCC2 ERCC5 ERCC8 ERF ERFL ERGIC1 ERH ERI1 ERI2 ERLEC1 ERMAP ERMARD ERN1 ERP29 ERRFI1 ERVK3-1 ESCO1 ESF1 ESPL1 ESRRA ESS2
ESYT1 ESYT2 ETF1 ETFA ETFB ETFRF1 ETS1 ETS2 ETV1 ETV2 ETV4 ETV6 EVA1B EVI5 EVI5L EWSR1 EXD1 EXD2 EXD3 EXO1 EXOC3L1 EXOC5 EXOC6 EXOC7 EXOSC2
EXOSC3 EXOSC4 EXOSC5 EXOSC6 EXOSC7 EXOSC8 EXOSC9 EXT1 EYA2 EZH2 EZR F2RL3 F3 F8 FAABTP FAAH2 FAAP20 FABP5 FAF1 FAHD1 FAM111A FAM114A2 FAM117A FAM124B FAM133B
FAM135A FAM13A FAM161A FAM161B FAM168A FAM174A FAM174B FAM174C FAM178B FAM184A FAM187A FAM193A FAM193B FAM199X FAM20B FAM220A FAM227B FAM228B FAM229B FAM3C FAM43A FAM47E FAM53C FAM78A FAM78B
FAM91A1 FAN1 FANCA FANCC FANCI FANCL FANK1 FARSA FASTK FASTKD4 FASTKD5 FAXDC2 FBF1 FBH1 FBL FBLIM1 FBLN1 FBRS FBRSL1 FBXL13 FBXL14 FBXL16 FBXL17 FBXL18 FBXL19
FBXL5 FBXO11 FBXO22 FBXO27 FBXO30 FBXO31 FBXO32 FBXO34 FBXO36 FBXO4 FBXO44 FBXO47 FBXO5 FBXO6 FBXO8 FBXO9 FBXW11 FBXW5 FBXW7 FBXW8 FCER2 FCGR2A FCHO1 FCHSD2 FCMR
FCRL5 FCRLA FCRLB FDPS FECH FEM1A FEM1B FERMT1 FERRY3 FGD5 FGF5 FGF7 FGF9 FGFR4 FGFRL1 FGG FGL1 FHIP1A FHL1 FIBCD1 FIRRM FKBP15 FKBP1A FKBP1B FKBP2
FKBP5 FKBP8 FKBPL FKRP FLAD1 FLNC FLT3LG FLVCR1 FLYWCH1 FMC1 FMNL2 FMR1 FNBP4 FNDC11 FNDC3B FNDC4 FNDC8 FNIP1 FNIP2 FNTB FOSL2 FOXA1 FOXA3 FOXH1 FOXJ3
FOXK1 FOXK2 FOXL2NB FOXL3 FOXM1 FOXN3 FOXO1 FOXO3 FOXP4 FOXS1 FPGT FPR3 FRA10AC1 FRG1 FRMD4B FRMD6 FRMD8 FRRS1 FRS2 FRS3 FRY FRYL FSTL5 FTCD FTCDNL1
FTH1 FTL FTO FUBP1 FUBP3 FUCA1 FUCA2 FUT8 FXN FXYD5 FYTTD1 FZD1 FZD2 FZD4 FZD5 FZD8 FZR1 G0S2 G2E3 G3BP1 G6PC3 GAB2 GABARAP GABARAPL1 GABPB1
GABPB2 GADD45A GADD45B GADD45GIP1 GAL3ST1 GAL3ST4 GALC GALE GALK1 GALK2 GALNT1 GALNT10 GALNT11 GALNT2 GALNT4 GALNT5 GALNT6 GALNT9 GAMT GAN GANC GAPVD1 GAR1 GAREM2 GARIN5A
GARNL3 GARS1 GAS7 GASK1B GATA1 GATA6 GATAD1 GATAD2A GATB GATC GATD1 GATM GBA1 GBA2 GCAT GCDH GCHFR GCKR GCLC GCLM GCN1 GCNT2 GDAP1 GDF11 GDF15
GDF2 GDPD1 GDPD4 GDPD5 GEM GEMIN6 GEMIN7 GEMIN8 GET3 GET4 GFER GFI1B GFM1 GFM2 GFPT1 GFRA2 GFRA3 GFY GGA2 GGA3 GGACT GGTLC1 GGTLC2 GHRL GID8
GIGYF2 GIMAP8 GIMD1 GIN1 GINS1 GINS2 GINS3 GIPC1 GIPR GIT2 GK5 GLA GLB1 GLCCI1 GLI1 GLI3 GLI4 GLIS2 GLRA1 GLS GLT8D2 GLTPD2 GLYCTK GM2A GMEB2
GMFB GMIP GMNN GMPR GMPS GNAL GNAQ GNAS GNAT2 GNB1L GNB2 GNB4 GNB5 GNG4 GNG5 GNG7 GNG8 GNL1 GNL3 GNL3L GNPTG GNRH1 GNS GOLGA3 GOLGA4
GOLGA5 GOLGA8B GOLIM4 GOLM2 GOLT1A GON4L GORAB GOSR2 GOT2 GP6 GPAT4 GPATCH3 GPATCH4 GPBP1L1 GPC1 GPC6 GPCPD1 GPHRA GPHRB GPI GPLD1 GPN3 GPR137 GPR146 GPR156
GPR160 GPR161 GPR17 GPR19 GPR21 GPR22 GPR3 GPR35 GPR37 GPR65 GPRASP3 GPRC5B GPRC5C GPSM2 GPSM3 GPT2 GRAP2 GRHL1 GRHL3 GRHPR GRK6 GRN GRSF1 GSC2 GSDMD
GSE1 GSK3A GSK3B GSR GSS GSTA1 GSTA3 GSTA4 GSTCD GSTM2 GTF2A1 GTF2B GTF2F1 GTF2H1 GTF2H2C GTF2H4 GTF2IRD1 GTF3C1 GTF3C3 GTF3C4 GTF3C5 GTPBP2 GTPBP3 GUCD1 GULP1
GUSB GVQW3 GXYLT1 GXYLT2 GYG1 GYG2 GYPB H1-0 H1-2 H2AC11 H2AC20 H2AC25 H2AC4 H2AZ1 H2BC15 H2BC17 H2BC18 H2BC26 H2BC4 H2BC5 H2BC9 H3-3A H3C1 H4C1 H6PD
HABP4 HACD1 HACE1 HACL1 HACL2 HADH HAGH HAGHL HAL HARBI1 HARS1 HARS2 HASPIN HAT1 HAUS2 HAUS5 HAUS6 HAUS8 HAVCR1 HAX1 HBD HBP1 HBS1L HCFC1R1 HCK
HCN3 HCRTR1 HDAC11 HDAC2 HDAC3 HDAC4 HDAC6 HDAC7 HDAC8 HDC HDDC2 HDDC3 HEATR1 HEATR3 HECTD1 HECTD3 HECTD4 HELB HELLS HEMGN HEPH HERC1 HERPUD1 HERPUD2 HES1
HES2 HES4 HES6 HESX1 HEXA HEXB HEXD HEXIM1 HEXIM2 HEY1 HFE HFM1 HIBCH HID1 HIF1AN HIGD2B HIKESHI HINFP HINT3 HIPK1 HIPK2 HIPK3 HIRA HIVEP1 HIVEP3
HJURP HJV HK1 HKDC1 HLA-DMA HLCS HLF HMBOX1 HMBS HMCES HMCN1 HMG20A HMGA1 HMGB1 HMGB3 HMGN1 HMGN2 HMGN4 HMGXB3 HMMR HMOX2 HMX3 HNMT HNRNPA2B1 HNRNPA3
HNRNPD HNRNPF HNRNPH2 HNRNPH3 HNRNPL HNRNPLL HNRNPM HNRNPR HNRNPU HOMER1 HOMER2 HOMEZ HOOK2 HOXA9 HOXB2 HOXB3 HOXB5 HOXB6 HOXB9 HOXC13 HOXC5 HOXD8 HPCAL1 HPN HPS1
HPS4 HPS5 HPS6 HPSE HPX HRAS HROB HS1BP3 HS2ST1 HSCB HSD11B1L HSD17B11 HSD17B12 HSD17B6 HSD17B7 HSDL2 HSF1 HSF2BP HSP90AB1 HSPA12B HSPA1A HSPA1B HSPA6 HSPB1 HSPBAP1
HSPG2 HTATIP2 HTATSF1 HTD2 HTR3A HTR5A HTR6 HUNK HUS1 HYAL3 HYCC1 HYCC2 IAH1 IARS1 IBA57 IBTK ICA1 ICA1L ICAM1 ICAM5 ICE2 ICMT ID2 ID3 IDH3A
IDH3B IDH3G IDNK IDS IDUA IER5 IFFO2 IFI16 IFI6 IFIT3 IFITM3 IFNAR2 IFRD1 IFRD2 IFT122 IFT25 IFT38 IFT46 IFT56 IFT70B IFT81 IFTAP IGF1R IGF2BP1 IGF2BP3
IGF2R IGFL4 IGHE IGHMBP2 IGLV10-54 IGLV11-55 IGLV3-19 IGLV3-32 IGLV6-57 IGSF21 IK IKBIP IKBKG IL10RA IL11 IL13RA1 IL15RA IL17F IL17RA IL18 IL19 IL1R1 IL1R2 IL21R IL23A
IL23R IL27 IL27RA IL40 IL4I1 IL4R IL5 IL5RA IL9R ILF2 ILF3 ILKAP ILRUN IMMP2L IMMT IMP3 IMP4 IMPA1 IMPA2 IMPDH1 INAFM1 INAVA ING2 INHA INHBE
INIP INKA2 INO80 INO80B INO80B-WBP1 INO80C INPP5A INPP5F INPPL1 INSIG1 INTS1 INTS10 INTS11 INTS12 INTS14 INTS15 INTS2 INTS5 INTS9 INVS IP6K1 IP6K2 IPMK IPO13 IPO4
IPO5 IPO8 IPO9 IPPK IQANK1 IQCB1 IQCE IQCH IQCK IQCN IQGAP2 IQSEC1 IQUB IRAK1 IRAK4 IREB2 IRF1 IRF2BP2 IRF2BPL IRF3 IRF6 IRF9 IRGQ IRS2 IRX3
IRX5 ISCU ISG15 ISG20 ISG20L2 ISL2 ISLR2 ISOC1 ISOC2 IST1 ISY1 ISYNA1 ITGA11 ITGA6 ITGA7 ITGAE ITGAV ITGAX ITGB1 ITGB1BP1 ITGB1BP2 ITGB3 ITGB3BP ITGB5 ITIH1
ITK ITM2A ITM2C ITPK1 ITPKA ITPKC ITPR1 ITPRID1 ITPRID2 ITPRIP ITSN2 IVNS1ABP IZUMO4 JADE1 JADE3 JAGN1 JAK1 JAK2 JARID2 JKAMP JMJD1C JMJD4 JMJD6 JOSD1 JOSD2
JPH2 JRK JSRP1 JTB JUN JUND KANK2 KANSL3 KARS1 KAT2B KAT5 KAT6A KAT7 KATNA1 KATNB1 KATNBL1 KAZALD1 KBTBD4 KBTBD7 KCNAB1 KCNB1 KCNC3 KCND1 KCNH1 KCNH2
KCNH4 KCNH6 KCNIP2 KCNJ10 KCNJ6 KCNK1 KCNK12 KCNK5 KCNK6 KCNK7 KCNN4 KCNQ4 KCP KCTD10 KCTD11 KCTD13 KCTD15 KCTD18 KCTD20 KCTD21 KCTD3 KCTD5 KCTD9 KDELR1 KDELR3
KDM1A KDM2B KDM3A KDM3B KDM5C KDM6B KDM7A KDSR KEAP1 KEL KHDRBS1 KHDRBS3 KHK KHSRP KIAA0319 KIAA0586 KIAA1143 KIAA1217 KIAA1328 KIAA1586 KIAA1671 KIAA1958 KIDINS220 KIF11 KIF13B
KIF15 KIF16B KIF18A KIF18B KIF20A KIF20B KIF21A KIF22 KIF23 KIF26A KIF2A KIF5C KIF9 KIFC1 KIFC2 KIFC3 KIRREL2 KIRREL3 KISS1R KLC1 KLF1 KLF16 KLF3 KLF4 KLF6
KLF9 KLHDC1 KLHDC10 KLHDC2 KLHDC3 KLHDC8B KLHDC9 KLHL12 KLHL17 KLHL18 KLHL2 KLHL20 KLHL22 KLHL23 KLHL25 KLHL26 KLHL27 KLHL32 KLHL36 KLHL41 KLHL8 KLK1 KLK12 KLK8 KLKB1
KLLN KMT2A KMT2B KMT2C KMT2D KMT2E KNL1 KPNA1 KPNA3 KPNA4 KPNA5 KRABD3 KRCC1 KREMEN2 KRR1 KRT18 KRT19 KRT37 KRT7 KRT8 KRTAP10-6 KRTAP10-7 KRTAP5-10 KRTCAP2 KRTCAP3
KXD1 KYAT1 L2HGDH L3HYPDH L3MBTL3 LACTB2 LACTBL1 LAMA1 LAMP1 LAMTOR1 LAMTOR2 LAMTOR3 LAMTOR5 LAPTM4B LARP1 LARP1B LARS1 LAS1L LASP1 LAT LATS1 LBHD1 LBX2 LCA5 LCA5L
LCNL1 LCOR LCORL LCTL LDAH LDB1 LDHA LDLR LDLRAP1 LEMD2 LEMD3 LEPROTL1 LETMD1 LGALS8 LGI4 LGR6 LHCGR LHFPL4 LHFPL7 LIFR LIG1 LIG4 LILRB1 LILRB3 LIMA1
LIMD1 LIMK1 LIMS1 LIMS2 LIN28A LIN28B LIN54 LIN7B LINC02694 LINC03040 LINGO1 LIPT1 LITAFD LMAN2 LMBR1 LMBRD2 LMF1 LMF2 LMLN LMNB1 LMNB2 LMO2 LMTK1 LNP1 LNX1
LNX2 LOC112694756 LOC402624 LOC730098 LONP2 LPIN1 LPIN2 LPIN3 LPXN LRATD2 LRBA LRFN3 LRFN4 LRG1 LRIF1 LRIG2 LRP11 LRP12 LRP2 LRP2BP LRP3 LRP5 LRP6 LRRC1 LRRC17
LRRC20 LRRC23 LRRC25 LRRC27 LRRC28 LRRC32 LRRC37A LRRC37A3 LRRC3C LRRC40 LRRC41 LRRC42 LRRC46 LRRC47 LRRC56 LRRC57 LRRC59 LRRC61 LRRC7 LRRC71 LRRC8A LRRC8B LRRFIP2 LRRIQ3 LRSAM1
LRTOMT LRWD1 LSG1 LSM10 LSM11 LSM14A LSM14B LSM4 LSM5 LSM6 LSM8 LSP1 LSR LTA4H LTBP3 LTBR LTO1 LUC7L2 LUC7L3 LUZP1 LY6E LY6K LYL1 LYLDT1 LYN
LYPD4 LYPD5 LYPD6B LYRM1 LYSET LYST LZIC LZTFL1 LZTR1 LZTS3 MACC1 MACF1 MACO1 MACROH2A1 MAD1L1 MAD2L1 MAD2L1BP MADCAM1 MAF1 MAFK MAGEC2 MAGED2 MAGEF1 MAGI3 MAGIX
MAGOH MAGOHB MAIP1 MALSU1 MAML1 MAML2 MAML3 MAMSTR MAN1A1 MAN1A2 MAN1B1 MAN1C1 MAN2A1 MAN2A2 MAN2C1 MANBA MAP1A MAP1B MAP1LC3B MAP1S MAP2K1 MAP2K2 MAP2K4 MAP3K1 MAP3K12
MAP3K13 MAP3K20 MAP3K4 MAP3K5 MAP3K6 MAP3K9 MAP4K4 MAP7D1 MAP7D3 MAPDA MAPK1 MAPK10 MAPK13 MAPK14 MAPK1IP1L MAPK6 MAPK8 MAPK8IP1 MAPK9 MAPKAP1 MAPRE3 MARCHF6 MARCHF7 MARCHF8 MARCHF9
MARCKS MARF1 MARK1 MARK2 MARK4 MARS1 MAST1 MAST2 MAST3 MAT2A MAT2B MATCAP1 MATCAP2 MATN1 MATN4 MATR3 MAZ MBD2 MBD4 MBD5 MBIP MBLAC1 MBNL1 MBOAT1 MBOAT2
MBP MBTPS2 MCAM MCC MCCC1 MCEE MCF2L MCF2L2 MCFD2 MCIDAS MCL1 MCM10 MCM3 MCM3AP MCM4 MCM5 MCM6 MCM7 MCMBP MCOLN1 MCPH1 MCRIP1 MCRIP2 MCTS1 MCU
MDH1 MDH2 MDM2 MDN1 ME1 MEA1 MEAF6 MECOM MED13 MED13L MED14 MED15 MED16 MED17 MED18 MED20 MED21 MED22 MED23 MED26 MED28 MED4 MED6 MEF2A MEF2B
MEF2C MEF2D MEGF8 MEGF9 MEIOB MEIS1 MEIS2 MEIS3 MEMO1 MEPCE MESP2 MET METAP1 METAP1D METAP2 METTL14 METTL15 METTL18 METTL21A METTL23 METTL25 METTL25B METTL26 METTL5 METTL9
MEX3B MEX3C MFAP3 MFF MFGE8 MFN2 MFNG MFSD1 MFSD12 MFSD6 MGAT3 MGAT4B MGAT5 MGLL MGME1 MGRN1 MGST2 MGST3 MIB1 MIB2 MICAL2 MICALL1 MICALL2 MICOS10 MICOS10-NBL1
MICU1 MIDEAS MIDN MIER2 MIF MIF4GD MIMS1 MINDY1 MINDY2 MIOS MIOX MIPOL1 MIS18A MIS18BP1 MISO1 MISP3 MITD1 MKKS MKLN1 MKNK1 MKNK2 MKRN2 MKRN3 MLEC MLF2
MLH1 MLKL MLLT6 MLST8 MMD MMGT1 MMP11 MMP15 MMP17 MMP24OS MMS19 MMUT MNAT1 MNT MOAP1 MOB1A MOB1B MOB3A MOB3B MOB3C MORF4L1 MPC1 MPC2 MPDZ MPHOSPH6
